microRNA set: GO0015036 disulfide oxidoreductase activity
Species: Homo sapiens
Database: miEAA, miRWalk GO mature

microRNAs (11):
hsa-let-7b-5p, hsa-miR-1-3p, hsa-miR-1229-3p, hsa-miR-125a-5p, hsa-miR-1285-3p, hsa-miR-15b-5p, hsa-miR-16-5p, hsa-miR-222-3p, hsa-miR-26a-5p, hsa-miR-615-3p, hsa-miR-98-5p
